Relations of Homo sapiens TRIM3 in curated interaction databases, through Pathway Commons

TRIM3 interacts with ACTN4 (BioGRID/HPRD) [PMID 10673389, 15772161, 30542119]; ASL (IntAct/BioGRID) [PMID 32296183]; BECN1 (BioGRID) [PMID 32021240]; CDKN1A (BioGRID) [PMID 24393003]; CEP70 (IntAct/BioGRID) [PMID 32296183]; CSNK1D (IntAct/BioGRID) [PMID 32296183]; CSNK1E (IntAct/BioGRID) [PMID 26496610, 30542119, 32296183]; CTNNB1 (HPRD) [PMID 15574752]; CUL3 (BioGRID) [PMID 25011449, 35563538]; DDX17 (BioGRID) [PMID 30542119]; DDX39A (BioGRID) [PMID 32393512]; DNMT1 (IntAct/BioGRID) [PMID 21653829]; EMC4 (BioGRID) [PMID 33961781]; ESR1 (BioGRID) [PMID 34508066, 35392925]; FOXA1 (BioGRID) [PMID 30572598]; FXR1 (IntAct/BioGRID) [PMID 21653829]; FXR2 (IntAct/BioGRID) [PMID 21653829]; GPM6A (BioGRID) [PMID 33961781]; GPRC6A (BioGRID) [PMID 26496610]; HDLBP (BioGRID) [PMID 36244648]; HECW2 (BioGRID) [PMID 24163370]; HGS (BioGRID) [PMID 15772161, 35831314]; INS (BioGRID) [PMID 32457219]; KCTD7 (IntAct/BioGRID) [PMID 32296183]; KIF21B (BioGRID) [PMID 24086586].
TRIM3 interacts with KPNA4 (BioGRID) [PMID 26893479, 30542119]; KPNB1 (BioGRID) [PMID 26893479]; LNX1 (IntAct/BioGRID) [PMID 32296183]; LRRC8E (IntAct/BioGRID) [PMID 32296183]; MAPT (IntAct/BioGRID) [PMID 35063084, 36634849]; MYO5A (BioGRID/HPRD) [PMID 10391919, 15772161, 30542119]; MYO5B (IntAct/BioGRID) [PMID 32296183]; NOTCH1 (BioGRID) [PMID 26893479]; PABPC4 (BioGRID) [PMID 30542119]; PDHA1 (BioGRID) [PMID 26344197]; PLEKHA4 (BioGRID) [PMID 31091453]; PRKN (BioGRID) [PMID 35509820]; PRPF6 (BioGRID) [PMID 30542119]; RAF1 (BioGRID) [PMID 36244648]; ROPN1 (IntAct/BioGRID) [PMID 32296183]; RPL6 (BioGRID) [PMID 30542119]; SAE1 (BioGRID) [PMID 34508066]; SERBP1 (BioGRID) [PMID 30542119]; TEAD1 (IntAct/BioGRID) [PMID 32296183]; TEAD2 (IntAct/BioGRID) [PMID 25609649, 32296183]; TMIE (BioGRID) [PMID 33961781]; TNFAIP3 (BioGRID) [PMID 23105109]; TP53 (BioGRID) [PMID 33292295]; TRAF3IP1 (IntAct) [PMID 31413325]; TRIM2 (IntAct/BioGRID) [PMID 28514442, 32296183, 33961781, 36481767].
TRIM3 interacts with TRIM21 (IntAct/BioGRID) [PMID 32296183]; TRIM67 (BioGRID) [PMID 36215168]; TSC1 (IntAct/BioGRID) [PMID 21653829]; U2AF2 (BioGRID) [PMID 30542119]; UBE2D1 (IntAct/BioGRID) [PMID 24393003, 32296183, 36481767]; UBE2D2 (BioGRID) [PMID 24393003, 36481767]; UBE2D3 (BioGRID) [PMID 36481767]; UBE2D4 (BioGRID) [PMID 21143188, 36481767]; UBE2E1 (BioGRID) [PMID 24393003]; UBE2E2 (IntAct/BioGRID) [PMID 32296183]; UBE2G2 (IntAct/BioGRID) [PMID 19690564]; UBE2I (BioGRID) [PMID 32296183, 34508066]; UBE2K (HPRD) [PMID 11513855]; UBE2U (IntAct/BioGRID) [PMID 19690564]; UBE2W (BioGRID) [PMID 36481767]; UBE2Z (IntAct/BioGRID) [PMID 32296183]; USP32 (IntAct/BioGRID) [PMID 32296183].
TRIM3 is in a complex with ACTN4 (CORUM) [PMID 15772161]; HGS (CORUM) [PMID 15772161]; MYO5B (CORUM) [PMID 15772161].